Organism: Arabidopsis thaliana
Source: Gene Ontology annotations
Aspect: biological process
Evidence codes: IBA biological aspect of ancestor

Genes annotated directly: involved in, IBA (8):
GAD GAD2 GAD3 GAD4 GAD5 GDH1 GDH2 GDH3

GO term: L-glutamate catabolic process
The chemical reactions and pathways resulting in the breakdown of L-glutamate.
Identifier: GO:0006538
Synonyms: glutamate breakdown; glutamate catabolism; glutamate degradation; glutamic acid catabolic process; glutamic acid catabolism
Parent terms: is a glutamate metabolic process; is a amino acid catabolic process; is a dicarboxylic acid catabolic process; is a proteinogenic amino acid catabolic process
